# spastic ataxia 5

Organism: Drosophila melanogaster
Source: Alliance of Genome Resources disease annotations
Evidence codes: IEA electronic annotation

A spastic ataxia that is characterized by early onset of cerebellar ataxia, spasticity, oculomotor apraxia, dystonia and myoclonic epilepsy, has material basis in homozygous mutation in the AFG3L2 gene on chromosome 18p11.

Associated genes (1):
- Afg3l2 (AFG3 like matrix AAA peptidase subunit 2): implicated via orthology, IEA based on AFG3L2 (Hsa)

Identifier: DOID:0050944
Synonyms: early-onset spastic ataxia-myoclonic epilepsy-neuropathy syndrome; spastic ataxia 5, autosomal recessive; SPAX5
Parent terms: is a autosomal recessive disease; is a spastic ataxia
